Gene set: Peroxidase
Species: Homo sapiens
Database: Enrichr library PhenGenI Association 2021
Set type: genes mapped to variants associated with a trait
Resource: https://www.ncbi.nlm.nih.gov/gap/phegeni

Genes (28):
- CHST9 (carbohydrate sulfotransferase 9)
- PDE4D (phosphodiesterase 4D)
- MRPS35P1 (mitochondrial ribosomal protein S35 pseudogene 1)
- GTF3AP6 (general transcription factor IIIA pseudogene 6)
- DUSP22 (dual specificity phosphatase 22)
- TRPM8 (transient receptor potential cation channel subfamily M member 8)
- MSRB3 (methionine sulfoxide reductase B3)
- ANKRD7 (ankyrin repeat domain 7)
- ZNF599 (zinc finger protein 599)
- MRPS36P1 (mitochondrial ribosomal protein S36 pseudogene 1)
- TMCC1P1 (transmembrane and coiled-coil domain family 1 pseudogene 1)
- LINC00904 (long independently transcribed non-coding RNA 904)
- MSL3B (MSL complex subunit 3B)
- TRPC6 (transient receptor potential cation channel subfamily C member 6)
- TSPYL4 (TSPY like 4)
- ACTBL2 (actin beta like 2)
- MRPS22P1 (mitochondrial ribosomal protein S22 pseudogene 1)
- NIP7P3 (NIP7 pseudogene 3)
- SALL4P1 (spalt like transcription factor 4 pseudogene 1)
- BFSP1 (beaded filament structural protein 1)
- CICP18 (capicua transcriptional repressor pseudogene 18)
- SEMA5A (semaphorin 5A)
- RPL29P18 (ribosomal protein L29 pseudogene 18)
- ARHGAP26 (Rho GTPase activating protein 26)
- UBA52P7 (ubiquitin A-52 residue ribosomal protein fusion product 1 pseudogene 7)
- STPG2 (sperm tail PG-rich repeat containing 2)
- RPSAP15 (ribosomal protein SA pseudogene 15)
- TBX3 (T-box transcription factor 3)
